definitive erythrocyte differentiation
Rattus norvegicus, Gene Ontology annotations

Erythrocyte differentiation which occurs as part of the process of definitive hemopoiesis.

Identifier: GO:0060318
Synonyms: definitive erythropoiesis; definitive RBC differentiation; definitive red blood cell differentiation
Parent terms: is a erythrocyte differentiation; part of definitive hemopoiesis
Aspect: biological process
Evidence codes: ISO sequence orthology; ISS sequence or structural similarity

Genes annotated directly (5):
- Cdk5rap3 (CDK5 regulatory subunit associated protein 3): involved in, ISS; ISO
- Ncor1 (nuclear receptor co-repressor 1): acts upstream of or within, ISO
- Smarca4 (SWI/SNF related BAF chromatin remodeling complex subunit ATPase 4): acts upstream of or within, ISO
- Tgfbr3 (transforming growth factor beta receptor 3): involved in, ISO
- Zfpm1 (zinc finger protein, multitype 1): acts upstream of or within, ISO
